Organism: Homo sapiens
Source: MSigDB 2026.2.Hs, GO biological process

Members (6):
ABHD10 ABHD17A ABHD17B ABHD17C LYPLA1 PPT1

Set: GOBP_PROTEIN_DEPALMITOYLATION
protein depalmitoylation
Exact source: GO:0002084
